Set: Enhanced Paired-Pulse Facilitation MP:0002919
Species: Mus musculus
Database: Enrichr library MGI Mammalian Phenotype Level 4 2024
Set type: genes associated with a phenotype
Resource: http://www.informatics.jax.org/

Genes (31):
- Cacna1a (calcium channel, voltage-dependent, P/Q type, alpha 1A subunit)
- Mapt (microtubule-associated protein tau)
- C3 (complement component 3)
- Unc13c (unc-13 homolog C)
- Dlg4 (discs large MAGUK scaffold protein 4)
- Add2 (adducin 2)
- Snap91 (synaptosomal-associated protein 91)
- Vamp2 (vesicle-associated membrane protein 2)
- Cyfip1 (cytoplasmic FMR1 interacting protein 1)
- Syt2 (synaptotagmin II)
- Snap25 (synaptosomal-associated protein 25)
- Ptn (pleiotrophin)
- Stx1a (syntaxin 1A (brain))
- Fgf22 (fibroblast growth factor 22)
- Rims1 (regulating synaptic membrane exocytosis 1)
- Syn1 (synapsin I)
- Ehmt1 (euchromatic histone methyltransferase 1)
- Gdi1 (GDP dissociation inhibitor 1)
- Shisa9 (shisa family member 9)
- Ptprd (protein tyrosine phosphatase receptor type D)
- Cspg5 (chondroitin sulfate proteoglycan 5)
- Slc8a2 (solute carrier family 8 (sodium/calcium exchanger), member 2)
- Rab3gap1 (RAB3 GTPase activating protein subunit 1)
- Spred1 (sprouty protein with EVH-1 domain 1, related sequence)
- Bace1 (beta-site APP cleaving enzyme 1)
- Snph (syntaphilin)
- Btbd9 (BTB domain containing 9)
- Chrd (chordin)
- Foxp2 (forkhead box P2)
- Ip6k1 (inositol hexaphosphate kinase 1)
- Nexmif (neurite extension and migration factor)
